Organism: Homo sapiens
Source: ChEA3 tissue library, urinary
Content: genes co-expressed with the factor in samples of this tissue

Co-expressed genes (300):
SNX33, MOB3C, UBA7, TMEM63A, UBE3B, CTNND1, SLC8B1, DGLUCY, EHBP1L1, PIK3IP1, TMCO4, ALS2CL, SNX1, ARHGEF10L, DENND2D, FOSL2, ARHGAP27, TMEM127, PPFIBP2, PLCH2, ERBB3, TAPBPL, TRIM38, SSH3, PLEKHA7,
NADSYN1, FAM110C, TEP1, TRPM4, RIPK3, LPIN3, SMAD3, SDR42E1, DHX58, VPS39, SEMA4B, HDAC7, TRAK1, RGL2, ZBTB4, DNM2, PLXNB3, ABCC3, RBL2, IL4R, RP13-104F24.3, NBEAL2, AQP3, TCIRG1, BLCAP,
ATP8B1, BCL2L2, SH3BP2, IRS1, TMEM184A, NPAS2, MICALL2, TRIM66, LRP10, PTK6, SACK1F, PROM2, PTPN6, JMJD7-PLA2G4B, IFITM10, MYOF, MR1, TMEM51, PARP4, FRY, GSAP, RAPGEFL1, TOM1L2, PSD4, ACCS,
TNK1, FHIP2B, AHNAK, MAN2B2, ELMO3, IRF5, FER1L4, SORL1, APOL1, OSBPL2, ARAP1, ARHGAP1, FYCO1, SUMF1, DGKA, TNFAIP2, KLHL36, ANO9, CALCOCO1, SRC, NIPAL2, EVPL, MAP3K5, IKBKB, RP11-295K3.1,
ST3GAL5, SH2D4A, DDR1, CRYBG1, BTBD16, SHROOM2, SLC39A11, ARHGEF5, DUOXA1, INAVA, CCDC9B, IKZF2, MLLT6, LDAF1, TMBIM1, MINDY1, CASP4, MAST4, SDC1, SLC9A8, PTPRM, SYTL2, RIN2, AP1G2, TMPRSS4,
KRTAP5-7, ABHD2, SPRYD3, CROT, GBP2, CTTN, PLCD1, TMC4, SLC14A1, MADD, FAM174B, GORASP1, ESRP2, CUL9, JADE2, VSIG2, MVP, PPIP5K1, WWP2, BCL6, ANXA11, LAD1, NHSL3, EPS8, FCHSD1,
CDC42BPG, TSPAN14, SYT8, TP63, APOL2, KIAA1217, ZBTB7B, TRERF1, ERAP1, TMEM198B, ERCC5, PYROXD2, RP13-104F24.1, CD46, ZNF862, ENTPD3, KRTAP5-9, VPS13D, CAST, CNKSR1, EHF, KIF13B, STXBP2, ATOH8, NFE2L2,
RP11-507K12.1, BICDL2, DNAAF9, PLXNB1, SPG11, DHRS2, PIGG, MROH1, SPOCD1, ERMP1, SAMD12, CDC50B, PML, KANK1, EPB41L1, SMIM22, VWA5A, TJP2, MST1R, SGPL1, MAOA, HS3ST1, CYP4F12, CNOT12, PLEKHM1,
PACS1, RAB5B, QSOX1, ENGASE, RNF213, SYTL1, MFSD6, CARD11, SPATA20, RASSF6, CD9, NT5C2, DUOX1, RNPEPL1, ANKMY1, PIK3C2B, TXNIP, MAPK13, HGSNAT, NIPAL3, KHNYN, SERINC5, BCAS1, DAB2IP, TP53INP1,
ADGRG1, PARP3, MBP, RP11-386M24.5, EPS8L2, SLC44A3, H6PD, MEAK7, TRAPPC9, RPL37P1, SLC68A2P, USP31, MCTP2, A4GALT, C1RL, HLA-E, AC093162.5, ARHGEF34P, CYB5R2, SLC16A5, EFCAB14, FOXQ1, PLXNB2, ACTR3C, ARHGAP32,
TNFRSF14, TMEM87B, TMEM154, LPA, PLEKHN1, CAB39L, ARFGEF2, ITPRIPL2, TBX3, CBX7, ABTB1, STAT2, ETV6, STK32A, COX6CP18, SNX19, IRF2, NAGK, MYO1C, CHP1, ABCC4, TSKU, ZDHHC3, CENPUP2, CMIP,
SRPX2, SLC9A1, EPAS1, ZBTB7C, ZNF552, SHFL, PTPN18, TNS4, CYB5R1, DUX4L50, FAT1, LY75, C1orf116, GPRC5C, ST3GAL1, LNPEP, ADAM10, GALNS, ADGRF1, RP11-61L23.2, NBR1, LTBR, TNNI2, TOLLIP, ADGRF4

Transcription factor: STAT6 (signal transducer and activator of transcription 6)
